# Charcot-Marie-Tooth disease type 1A

Organism: Xenopus laevis
Source: Alliance of Genome Resources disease annotations
Evidence codes: IEA electronic annotation

A Charcot-Marie-Tooth disease type 1 that has material basis in duplication of, or mutation in, the gene encoding peripheral myelin protein-22 (PMP22).

Associated genes (2):
- pmp22.L (peripheral myelin protein 22 L homeolog): implicated via orthology, IEA based on PMP22 (Hsa)
- pmp22.S (peripheral myelin protein 22 S homeolog): implicated via orthology, IEA based on PMP22 (Hsa)

Identifier: DOID:0110148
Synonyms: Charcot-Marie-Tooth disease, autosomal dominant, with focally folded myelin sheaths, type 1A; Charcot-Marie-Tooth disease, demyelinating, type 1A; Charcot-Marie-Tooth disease, type 1A, with focally folded myelin sheaths; Charcot Marie Tooth disease, type IA; Charcot Marie Tooth neuropathy, type 1A; CMT1A
Parent terms: is a Charcot-Marie-Tooth disease type 1; is a autosomal dominant disease
